Organism: Homo sapiens
Source: miEAA, GO Annotations indirect mature

microRNAs (829):
hsa-let-7a-5p, hsa-let-7b-5p, hsa-let-7c-3p, hsa-let-7c-5p, hsa-let-7d-5p, hsa-let-7e-5p, hsa-let-7f-5p, hsa-let-7g-5p, hsa-let-7i-5p, hsa-miR-1-3p, hsa-miR-100-5p, hsa-miR-101-3p, hsa-miR-103a-3p, hsa-miR-103b, hsa-miR-106a-5p, hsa-miR-106b-3p, hsa-miR-106b-5p, hsa-miR-107, hsa-miR-10a-3p, hsa-miR-10a-5p, hsa-miR-10b-5p, hsa-miR-1180-3p, hsa-miR-1193, hsa-miR-1203, hsa-miR-1207-3p,
hsa-miR-1207-5p, hsa-miR-122-5p, hsa-miR-1224-3p, hsa-miR-1227-3p, hsa-miR-1228-3p, hsa-miR-122b-5p, hsa-miR-1233-5p, hsa-miR-1236-3p, hsa-miR-1237-5p, hsa-miR-124-3p, hsa-miR-1249-5p, hsa-miR-1251-3p, hsa-miR-1253, hsa-miR-1256, hsa-miR-125a-3p, hsa-miR-125a-5p, hsa-miR-125b-5p, hsa-miR-126-5p, hsa-miR-1260b, hsa-miR-1266-3p, hsa-miR-1266-5p, hsa-miR-1270, hsa-miR-1271-3p, hsa-miR-1273h-5p, hsa-miR-1277-5p,
hsa-miR-1278, hsa-miR-128-3p, hsa-miR-1285-3p, hsa-miR-1287-3p, hsa-miR-1288-5p, hsa-miR-1289, hsa-miR-129-5p, hsa-miR-1296-5p, hsa-miR-1298-3p, hsa-miR-1301-3p, hsa-miR-1303, hsa-miR-1304-3p, hsa-miR-1307-3p, hsa-miR-130b-3p, hsa-miR-130b-5p, hsa-miR-1323, hsa-miR-133b, hsa-miR-1343-3p, hsa-miR-136-5p, hsa-miR-139-3p, hsa-miR-140-3p, hsa-miR-141-5p, hsa-miR-142-3p, hsa-miR-142-5p, hsa-miR-143-5p,
hsa-miR-144-3p, hsa-miR-1468-3p, hsa-miR-1470, hsa-miR-148b-3p, hsa-miR-149-3p, hsa-miR-149-5p, hsa-miR-155-5p, hsa-miR-15a-5p, hsa-miR-15b-5p, hsa-miR-16-5p, hsa-miR-17-3p, hsa-miR-17-5p, hsa-miR-181a-5p, hsa-miR-181b-5p, hsa-miR-182-5p, hsa-miR-1827, hsa-miR-183-5p, hsa-miR-185-3p, hsa-miR-185-5p, hsa-miR-186-5p, hsa-miR-188-5p, hsa-miR-18a-3p, hsa-miR-18a-5p, hsa-miR-18b-5p, hsa-miR-191-5p,
hsa-miR-1910-3p, hsa-miR-1913, hsa-miR-1915-3p, hsa-miR-192-5p, hsa-miR-193a-3p, hsa-miR-193a-5p, hsa-miR-193b-3p, hsa-miR-194-3p, hsa-miR-195-5p, hsa-miR-196a-3p, hsa-miR-197-3p, hsa-miR-1972, hsa-miR-199a-3p, hsa-miR-199a-5p, hsa-miR-199b-3p, hsa-miR-199b-5p, hsa-miR-19a-3p, hsa-miR-19b-3p, hsa-miR-200c-5p, hsa-miR-202-3p, hsa-miR-204-3p, hsa-miR-204-5p, hsa-miR-205-3p, hsa-miR-206, hsa-miR-20a-3p,
hsa-miR-20a-5p, hsa-miR-20b-5p, hsa-miR-21-5p, hsa-miR-211-5p, hsa-miR-2115-3p, hsa-miR-2116-5p, hsa-miR-212-5p, hsa-miR-214-5p, hsa-miR-215-5p, hsa-miR-216b-5p, hsa-miR-218-5p, hsa-miR-219a-2-3p, hsa-miR-219b-3p, hsa-miR-22-3p, hsa-miR-22-5p, hsa-miR-221-3p, hsa-miR-222-3p, hsa-miR-224-5p, hsa-miR-2276-3p, hsa-miR-2278, hsa-miR-2392, hsa-miR-23b-3p, hsa-miR-24-3p, hsa-miR-2467-3p, hsa-miR-2681-5p,
hsa-miR-26a-5p, hsa-miR-26b-5p, hsa-miR-27a-3p, hsa-miR-27b-3p, hsa-miR-296-3p, hsa-miR-29b-2-5p, hsa-miR-302a-5p, hsa-miR-30a-3p, hsa-miR-30a-5p, hsa-miR-30b-3p, hsa-miR-30b-5p, hsa-miR-30c-1-3p, hsa-miR-30c-2-3p, hsa-miR-30c-5p, hsa-miR-30d-3p, hsa-miR-30d-5p, hsa-miR-30e-3p, hsa-miR-30e-5p, hsa-miR-31-3p, hsa-miR-31-5p, hsa-miR-3115, hsa-miR-3116, hsa-miR-3120-3p, hsa-miR-3121-3p, hsa-miR-3122,
hsa-miR-3125, hsa-miR-3126-3p, hsa-miR-3129-3p, hsa-miR-3129-5p, hsa-miR-3130-3p, hsa-miR-3130-5p, hsa-miR-3135b, hsa-miR-3140-3p, hsa-miR-3148, hsa-miR-3149, hsa-miR-3150a-5p, hsa-miR-3150b-3p, hsa-miR-3150b-5p, hsa-miR-3152-5p, hsa-miR-3153, hsa-miR-3154, hsa-miR-3156-3p, hsa-miR-3156-5p, hsa-miR-3169, hsa-miR-3183, hsa-miR-3184-3p, hsa-miR-3185, hsa-miR-3186-3p, hsa-miR-3187-3p, hsa-miR-3187-5p,
hsa-miR-3189-3p, hsa-miR-3189-5p, hsa-miR-3190-5p, hsa-miR-3192-5p, hsa-miR-3198, hsa-miR-32-5p, hsa-miR-3200-3p, hsa-miR-3202, hsa-miR-320a-3p, hsa-miR-323a-5p, hsa-miR-324-3p, hsa-miR-324-5p, hsa-miR-328-3p, hsa-miR-329-3p, hsa-miR-330-3p, hsa-miR-331-3p, hsa-miR-335-5p, hsa-miR-338-5p, hsa-miR-339-5p, hsa-miR-33a-3p, hsa-miR-33a-5p, hsa-miR-33b-3p, hsa-miR-340-5p, hsa-miR-342-5p, hsa-miR-34a-5p,
hsa-miR-34b-3p, hsa-miR-34c-5p, hsa-miR-3529-3p, hsa-miR-3529-5p, hsa-miR-3606-3p, hsa-miR-3606-5p, hsa-miR-3609, hsa-miR-361-5p, hsa-miR-3612, hsa-miR-3613-3p, hsa-miR-3617-5p, hsa-miR-362-3p, hsa-miR-3622a-3p, hsa-miR-3622b-3p, hsa-miR-3622b-5p, hsa-miR-3652, hsa-miR-3660, hsa-miR-3663-3p, hsa-miR-3663-5p, hsa-miR-3664-3p, hsa-miR-3664-5p, hsa-miR-3665, hsa-miR-3667-3p, hsa-miR-3672, hsa-miR-3674,
hsa-miR-3680-3p, hsa-miR-3688-5p, hsa-miR-3689a-3p, hsa-miR-3689b-3p, hsa-miR-3689c, hsa-miR-3689d, hsa-miR-369-3p, hsa-miR-3690, hsa-miR-3692-5p, hsa-miR-370-5p, hsa-miR-371a-5p, hsa-miR-371b-5p, hsa-miR-372-5p, hsa-miR-373-5p, hsa-miR-374a-3p, hsa-miR-374a-5p, hsa-miR-374b-5p, hsa-miR-375-3p, hsa-miR-376a-5p, hsa-miR-377-5p, hsa-miR-378a-3p, hsa-miR-378a-5p, hsa-miR-378g, hsa-miR-379-3p, hsa-miR-379-5p,
hsa-miR-382-5p, hsa-miR-383-3p, hsa-miR-3913-5p, hsa-miR-3916, hsa-miR-3925-3p, hsa-miR-3926, hsa-miR-3929, hsa-miR-3934-5p, hsa-miR-3976, hsa-miR-411-3p, hsa-miR-411-5p, hsa-miR-421, hsa-miR-423-3p, hsa-miR-424-5p, hsa-miR-425-5p, hsa-miR-4252, hsa-miR-4256, hsa-miR-4257, hsa-miR-4261, hsa-miR-4267, hsa-miR-4272, hsa-miR-4273, hsa-miR-4276, hsa-miR-4282, hsa-miR-4284,
hsa-miR-4287, hsa-miR-4293, hsa-miR-4294, hsa-miR-4301, hsa-miR-4302, hsa-miR-4307, hsa-miR-4309, hsa-miR-431-3p, hsa-miR-431-5p, hsa-miR-4310, hsa-miR-4311, hsa-miR-4312, hsa-miR-4314, hsa-miR-4326, hsa-miR-4328, hsa-miR-4421, hsa-miR-4422, hsa-miR-4423-5p, hsa-miR-4426, hsa-miR-4430, hsa-miR-4433a-3p, hsa-miR-4433b-3p, hsa-miR-4434, hsa-miR-4435, hsa-miR-4443,
hsa-miR-4446-5p, hsa-miR-4447, hsa-miR-4451, hsa-miR-4453, hsa-miR-4454, hsa-miR-4457, hsa-miR-4458, hsa-miR-4469, hsa-miR-4470, hsa-miR-4472, hsa-miR-4476, hsa-miR-4477a, hsa-miR-4478, hsa-miR-4481, hsa-miR-4482-5p, hsa-miR-4485-5p, hsa-miR-4486, hsa-miR-4488, hsa-miR-4495, hsa-miR-449a, hsa-miR-449b-3p, hsa-miR-449b-5p, hsa-miR-4500, hsa-miR-4505, hsa-miR-450a-1-3p,
hsa-miR-4514, hsa-miR-4516, hsa-miR-4517, hsa-miR-4518, hsa-miR-4519, hsa-miR-4524a-3p, hsa-miR-4524a-5p, hsa-miR-4524b-5p, hsa-miR-4526, hsa-miR-4531, hsa-miR-4536-5p, hsa-miR-4537, hsa-miR-4538, hsa-miR-4539, hsa-miR-455-3p, hsa-miR-4635, hsa-miR-4638-3p, hsa-miR-4638-5p, hsa-miR-4641, hsa-miR-4645-3p, hsa-miR-4646-5p, hsa-miR-4647, hsa-miR-4649-3p, hsa-miR-4650-3p, hsa-miR-4650-5p,
hsa-miR-4651, hsa-miR-4659a-3p, hsa-miR-4659b-3p, hsa-miR-4661-3p, hsa-miR-4662a-5p, hsa-miR-4662b, hsa-miR-4664-5p, hsa-miR-4666a-3p, hsa-miR-4666a-5p, hsa-miR-4666b, hsa-miR-4667-3p, hsa-miR-4668-5p, hsa-miR-4675, hsa-miR-4676-5p, hsa-miR-4677-5p, hsa-miR-4679, hsa-miR-4684-5p, hsa-miR-4685-3p, hsa-miR-4687-3p, hsa-miR-4692, hsa-miR-4693-3p, hsa-miR-4697-5p, hsa-miR-4698, hsa-miR-4701-5p, hsa-miR-4704-3p,
hsa-miR-4707-3p, hsa-miR-4709-3p, hsa-miR-4709-5p, hsa-miR-4714-5p, hsa-miR-4719, hsa-miR-4722-5p, hsa-miR-4723-3p, hsa-miR-4724-3p, hsa-miR-4724-5p, hsa-miR-4726-3p, hsa-miR-4727-5p, hsa-miR-4728-5p, hsa-miR-4732-5p, hsa-miR-4733-3p, hsa-miR-4733-5p, hsa-miR-4735-3p, hsa-miR-4736, hsa-miR-4740-3p, hsa-miR-4740-5p, hsa-miR-4741, hsa-miR-4745-5p, hsa-miR-4747-5p, hsa-miR-4753-5p, hsa-miR-4755-3p, hsa-miR-4755-5p,
hsa-miR-4758-3p, hsa-miR-4760-3p, hsa-miR-4760-5p, hsa-miR-4762-5p, hsa-miR-4763-3p, hsa-miR-4763-5p, hsa-miR-4768-3p, hsa-miR-4772-3p, hsa-miR-4773, hsa-miR-4781-3p, hsa-miR-4784, hsa-miR-4786-3p, hsa-miR-4786-5p, hsa-miR-4789-3p, hsa-miR-4793-3p, hsa-miR-4795-3p, hsa-miR-4795-5p, hsa-miR-4797-5p, hsa-miR-4802-5p, hsa-miR-4803, hsa-miR-483-3p, hsa-miR-483-5p, hsa-miR-484, hsa-miR-485-5p, hsa-miR-486-3p,
hsa-miR-487b-3p, hsa-miR-488-3p, hsa-miR-490-3p, hsa-miR-493-3p, hsa-miR-497-5p, hsa-miR-5001-3p, hsa-miR-5002-5p, hsa-miR-5006-3p, hsa-miR-5008-3p, hsa-miR-500b-3p, hsa-miR-5011-3p, hsa-miR-502-5p, hsa-miR-503-5p, hsa-miR-504-3p, hsa-miR-505-3p, hsa-miR-508-5p, hsa-miR-5089-5p, hsa-miR-5094, hsa-miR-510-3p, hsa-miR-510-5p, hsa-miR-511-3p, hsa-miR-513a-3p, hsa-miR-513a-5p, hsa-miR-513c-3p, hsa-miR-514a-5p,
hsa-miR-515-3p, hsa-miR-516b-5p, hsa-miR-517a-3p, hsa-miR-517b-3p, hsa-miR-517c-3p, hsa-miR-5186, hsa-miR-5189-5p, hsa-miR-518a-3p, hsa-miR-518b, hsa-miR-518c-3p, hsa-miR-518c-5p, hsa-miR-518d-3p, hsa-miR-518f-3p, hsa-miR-5190, hsa-miR-5192, hsa-miR-5196-5p, hsa-miR-5197-5p, hsa-miR-519d-3p, hsa-miR-519e-3p, hsa-miR-520a-5p, hsa-miR-520d-5p, hsa-miR-520f-5p, hsa-miR-524-5p, hsa-miR-525-5p, hsa-miR-526b-3p,
hsa-miR-532-3p, hsa-miR-532-5p, hsa-miR-539-5p, hsa-miR-545-5p, hsa-miR-548a-5p, hsa-miR-548ab, hsa-miR-548ac, hsa-miR-548ad-5p, hsa-miR-548ae-5p, hsa-miR-548ag, hsa-miR-548ah-5p, hsa-miR-548ai, hsa-miR-548aj-5p, hsa-miR-548ak, hsa-miR-548am-5p, hsa-miR-548ap-5p, hsa-miR-548aq-5p, hsa-miR-548ar-5p, hsa-miR-548as-5p, hsa-miR-548au-3p, hsa-miR-548au-5p, hsa-miR-548aw, hsa-miR-548ay-5p, hsa-miR-548az-5p, hsa-miR-548b-5p,
hsa-miR-548ba, hsa-miR-548bb-3p, hsa-miR-548bb-5p, hsa-miR-548c-3p, hsa-miR-548c-5p, hsa-miR-548d-3p, hsa-miR-548d-5p, hsa-miR-548f-5p, hsa-miR-548g-5p, hsa-miR-548h-3p, hsa-miR-548h-5p, hsa-miR-548i, hsa-miR-548j-5p, hsa-miR-548m, hsa-miR-548n, hsa-miR-548o-3p, hsa-miR-548o-5p, hsa-miR-548s, hsa-miR-548t-5p, hsa-miR-548u, hsa-miR-548w, hsa-miR-548x-5p, hsa-miR-548y, hsa-miR-548z, hsa-miR-550a-3-5p,
hsa-miR-550a-3p, hsa-miR-550a-5p, hsa-miR-550b-2-5p, hsa-miR-550b-3p, hsa-miR-551b-5p, hsa-miR-552-5p, hsa-miR-5571-5p, hsa-miR-5582-3p, hsa-miR-5583-3p, hsa-miR-5583-5p, hsa-miR-5584-5p, hsa-miR-5586-3p, hsa-miR-5589-3p, hsa-miR-559, hsa-miR-5590-3p, hsa-miR-561-3p, hsa-miR-5680, hsa-miR-5681a, hsa-miR-569, hsa-miR-5690, hsa-miR-5692a, hsa-miR-5692b, hsa-miR-5692c, hsa-miR-5693, hsa-miR-5696,
hsa-miR-5698, hsa-miR-5699-3p, hsa-miR-5699-5p, hsa-miR-570-3p, hsa-miR-570-5p, hsa-miR-5700, hsa-miR-5701, hsa-miR-5703, hsa-miR-575, hsa-miR-576-3p, hsa-miR-577, hsa-miR-5787, hsa-miR-579-3p, hsa-miR-580-3p, hsa-miR-582-5p, hsa-miR-584-3p, hsa-miR-586, hsa-miR-588, hsa-miR-590-3p, hsa-miR-593-3p, hsa-miR-593-5p, hsa-miR-596, hsa-miR-605-5p, hsa-miR-607, hsa-miR-6071,
hsa-miR-6076, hsa-miR-6077, hsa-miR-6079, hsa-miR-608, hsa-miR-6086, hsa-miR-6089, hsa-miR-609, hsa-miR-612, hsa-miR-6124, hsa-miR-613, hsa-miR-6131, hsa-miR-6134, hsa-miR-615-3p, hsa-miR-616-5p, hsa-miR-6165, hsa-miR-618, hsa-miR-619-5p, hsa-miR-620, hsa-miR-622, hsa-miR-623, hsa-miR-627-3p, hsa-miR-641, hsa-miR-642a-3p, hsa-miR-642b-3p, hsa-miR-646,
hsa-miR-647, hsa-miR-648, hsa-miR-649, hsa-miR-6499-3p, hsa-miR-650, hsa-miR-6500-3p, hsa-miR-6501-3p, hsa-miR-6501-5p, hsa-miR-6504-3p, hsa-miR-6506-5p, hsa-miR-651-3p, hsa-miR-6511a-5p, hsa-miR-6512-3p, hsa-miR-6513-5p, hsa-miR-6514-3p, hsa-miR-6515-3p, hsa-miR-6515-5p, hsa-miR-6516-5p, hsa-miR-652-3p, hsa-miR-655-5p, hsa-miR-656-3p, hsa-miR-657, hsa-miR-659-3p, hsa-miR-661, hsa-miR-664a-3p,
hsa-miR-664b-3p, hsa-miR-665, hsa-miR-668-3p, hsa-miR-671-5p, hsa-miR-6715b-3p, hsa-miR-6716-5p, hsa-miR-6719-3p, hsa-miR-6720-5p, hsa-miR-6721-5p, hsa-miR-6726-3p, hsa-miR-6729-3p, hsa-miR-6730-3p, hsa-miR-6730-5p, hsa-miR-6732-3p, hsa-miR-6733-5p, hsa-miR-6737-3p, hsa-miR-6737-5p, hsa-miR-6738-3p, hsa-miR-6739-3p, hsa-miR-6739-5p, hsa-miR-6741-3p, hsa-miR-6742-3p, hsa-miR-6747-3p, hsa-miR-6747-5p, hsa-miR-6750-5p,
hsa-miR-6751-5p, hsa-miR-6752-5p, hsa-miR-6753-5p, hsa-miR-6756-5p, hsa-miR-6758-5p, hsa-miR-6764-5p, hsa-miR-6765-3p, hsa-miR-6766-5p, hsa-miR-6767-3p, hsa-miR-6768-3p, hsa-miR-6769b-3p, hsa-miR-6770-5p, hsa-miR-6778-3p, hsa-miR-6778-5p, hsa-miR-6779-5p, hsa-miR-6780a-5p, hsa-miR-6781-5p, hsa-miR-6782-5p, hsa-miR-6783-3p, hsa-miR-6783-5p, hsa-miR-6785-5p, hsa-miR-6788-5p, hsa-miR-6790-3p, hsa-miR-6791-3p, hsa-miR-6797-3p,
hsa-miR-6797-5p, hsa-miR-6798-5p, hsa-miR-6799-5p, hsa-miR-6803-5p, hsa-miR-6804-5p, hsa-miR-6807-5p, hsa-miR-6808-5p, hsa-miR-6811-3p, hsa-miR-6812-3p, hsa-miR-6812-5p, hsa-miR-6817-3p, hsa-miR-6818-3p, hsa-miR-6819-5p, hsa-miR-6821-3p, hsa-miR-6822-5p, hsa-miR-6828-5p, hsa-miR-6829-3p, hsa-miR-6831-3p, hsa-miR-6832-3p, hsa-miR-6832-5p, hsa-miR-6835-3p, hsa-miR-6835-5p, hsa-miR-6836-3p, hsa-miR-6838-5p, hsa-miR-6840-3p,
hsa-miR-6842-3p, hsa-miR-6842-5p, hsa-miR-6843-3p, hsa-miR-6845-3p, hsa-miR-6846-5p, hsa-miR-6847-3p, hsa-miR-6847-5p, hsa-miR-6848-3p, hsa-miR-6848-5p, hsa-miR-6849-3p, hsa-miR-6851-5p, hsa-miR-6852-5p, hsa-miR-6854-5p, hsa-miR-6856-5p, hsa-miR-6858-3p, hsa-miR-6859-5p, hsa-miR-6860, hsa-miR-6863, hsa-miR-6864-3p, hsa-miR-6866-3p, hsa-miR-6866-5p, hsa-miR-6867-3p, hsa-miR-6871-5p, hsa-miR-6873-3p, hsa-miR-6875-3p,
hsa-miR-6876-5p, hsa-miR-6877-5p, hsa-miR-6880-5p, hsa-miR-6881-3p, hsa-miR-6882-3p, hsa-miR-6883-5p, hsa-miR-6884-5p, hsa-miR-6886-5p, hsa-miR-6888-5p, hsa-miR-6889-3p, hsa-miR-6890-3p, hsa-miR-6890-5p, hsa-miR-6893-5p, hsa-miR-6895-3p, hsa-miR-7-1-3p, hsa-miR-7-2-3p, hsa-miR-7-5p, hsa-miR-708-3p, hsa-miR-708-5p, hsa-miR-7106-3p, hsa-miR-7106-5p, hsa-miR-7110-3p, hsa-miR-7110-5p, hsa-miR-7111-3p, hsa-miR-7113-3p,
hsa-miR-7150, hsa-miR-7151-3p, hsa-miR-7156-5p, hsa-miR-7157-3p, hsa-miR-7157-5p, hsa-miR-7158-3p, hsa-miR-7160-5p, hsa-miR-7161-5p, hsa-miR-7162-3p, hsa-miR-744-3p, hsa-miR-744-5p, hsa-miR-7515, hsa-miR-759, hsa-miR-764, hsa-miR-765, hsa-miR-766-3p, hsa-miR-766-5p, hsa-miR-767-3p, hsa-miR-7703, hsa-miR-7705, hsa-miR-7843-3p, hsa-miR-7845-5p, hsa-miR-7847-3p, hsa-miR-7851-3p, hsa-miR-7974,
hsa-miR-7977, hsa-miR-8061, hsa-miR-8063, hsa-miR-8065, hsa-miR-8070, hsa-miR-8081, hsa-miR-8087, hsa-miR-873-3p, hsa-miR-876-3p, hsa-miR-877-3p, hsa-miR-877-5p, hsa-miR-887-5p, hsa-miR-889-3p, hsa-miR-891a-3p, hsa-miR-921, hsa-miR-92a-2-5p, hsa-miR-92a-3p, hsa-miR-92b-3p, hsa-miR-93-3p, hsa-miR-93-5p, hsa-miR-935, hsa-miR-939-3p, hsa-miR-940, hsa-miR-944, hsa-miR-95-5p,
hsa-miR-9500, hsa-miR-96-5p, hsa-miR-98-5p, hsa-miR-99b-5p

microRNA set: mRNA export from nucleus (GO:0006406)
